Disease: cone-rod dystrophy 15
Species: Rattus norvegicus
Database: Alliance of Genome Resources disease annotations
Description: A cone-rod dystrophy that has material basis in homozygous mutation in the CDHR1 gene on chromosome 10q23.
Identifier: DOID:0111021
Synonyms: CORD15
Parent terms: is a cone-rod dystrophy
Evidence codes: IEA electronic annotation

Associated genes (1):
- Cdhr1 (cadherin-related family member 1): implicated via orthology, IEA based on CDHR1 (Hsa)
